Organism: Homo sapiens
Source: Harmonizome dataset DisGeNET Gene-Disease Associations
Set type: disease
Association: gene-disease associations curated from genetic association studies
Measurement: genetic association by data aggregation from genome-wide association and other genetic association studies

Genes (25):
BDNF, TRPM2, MCF2L, TBCA, IFNG, FAAH, PDE4B, NBEAL2, TTN, IL10, CNR1, LRP2, REN, IL6, HTR5A, TAL1, SCLY, OPRM1, TPH2, APLN, LMO3, KRT7, SIRT2, EEF1A2, RAPGEF4

Gene list: Disturbance In Mood
Link: https://www.disgenet.org/browser/0/1/0/C2939186
